# negative regulation of G2/M transition of mitotic cell cycle

Organism: Gallus gallus
Source: Gene Ontology annotations
Aspect: biological process
Evidence codes: IBA biological aspect of ancestor; IEA electronic annotation

Any signaling pathway that decreases or inhibits the activity of a cell cycle cyclin-dependent protein kinase to modulate the switch from G2 phase to M phase of the mitotic cell cycle.

Genes annotated directly (2):
- GPR132 (G protein-coupled receptor 132): involved in, IBA; IEA
- WEE1 (WEE1 G2 checkpoint kinase): involved in, IBA; IEA

Genes annotated directly: involved in, IEA (4):
- FHL1 (four and a half LIM domains 1)
- MIIP (migration and invasion inhibitory protein)
- PINX1 (PIN2 (TERF1) interacting telomerase inhibitor 1)
- RAD21 (RAD21 cohesin complex component)

Genes annotated directly: involved in, IBA (4):
PDIK1L STK35 AVEN LOC426385

Further genes annotated to more specific terms (39):
- ABRAXAS1 (abraxas 1, BRCA1 A complex subunit)
- ATM (ATM serine/threonine kinase)
- ATR (ATR serine/threonine kinase)
- BLM (Bloom syndrome RecQ like helicase)
- BRCA1 (BRCA1 DNA repair associated)
- BRCC3 (BRCA1/BRCA2-containing complex subunit 3)
- BRE (brain and reproductive organ-expressed (TNFRSF1A modulator))
- CDK1 (cyclin dependent kinase 1)
- CDK5RAP3 (CDK5 regulatory subunit associated protein 3)
- CHEK1 (checkpoint kinase 1)
- CHFR (checkpoint with forkhead and ring finger domains)
- CHMP4C (charged multivesicular body protein 4C)
- CLSPN (claspin)
- DONSON (downstream neighbor of SON)
- DTL (denticleless E3 ubiquitin protein ligase homolog)
- FZR1 (fizzy/cell division cycle 20 related 1)
- GLTSCR2 (glioma tumor suppressor candidate region gene 2)
- HUS1 (HUS1 checkpoint clamp component)
- INTS3 (integrator complex subunit 3)
- MBTPS1 (membrane bound transcription factor peptidase, site 1)
- MRE11 (MRE11 homolog, double strand break repair nuclease)
- MRNIP (MRN complex interacting protein)
- MSH6 (mutS homolog 6)
- NABP1 (nucleic acid binding protein 1)
- NABP2 (nucleic acid binding protein 2)
- NBN (nibrin)
- PABIR1 (PABIR family member 3)
- PLK1 (polo like kinase 1)
- PMS2 (PMS1 homolog 2, mismatch repair system component)
- RAD17 (RAD17 checkpoint clamp loader component)
- RINT1 (RAD50 interactor 1)
- TAOK1 (TAO kinase 1)
- TAOK3 (TAO kinase 3)
- TICRR (TOPBP1 interacting checkpoint and replication regulator)
- TOPBP1 (topoisomerase (DNA) II binding protein 1)
- UIMC1 (ubiquitin interaction motif containing 1)
- VPS4A (vacuolar protein sorting 4 homolog A)
- ZFYVE19 (zinc finger FYVE-type containing 19)
- ZNF830 (zinc finger protein 830)

Identifier: GO:0010972
Synonyms: negative regulation of mitotic entry
Parent terms: is a regulation of G2/M transition of mitotic cell cycle; is a negative regulation of mitotic cell cycle phase transition; is a negative regulation of cell cycle G2/M phase transition
Regulates: negatively regulates G2/M transition of mitotic cell cycle
Child terms with annotated genes: mitotic G2/M transition checkpoint (36); mitotic cytokinesis checkpoint signaling (3)
